Organism: Homo sapiens
Source: miEAA, miRTarBase mature

microRNAs (11):
- hsa-miR-7854-3p
- hsa-miR-7847-3p
- hsa-miR-1255b-5p
- hsa-miR-8071
- hsa-miR-5187-5p
- hsa-let-7b-5p
- hsa-miR-6880-5p
- hsa-miR-3165
- hsa-miR-124-3p
- hsa-miR-6134
- hsa-miR-1255a

microRNA set: GPX7
